Organism: Mus musculus
Source: Gene Ontology annotations
Aspect: biological process
Evidence codes: IBA biological aspect of ancestor; IDA direct assay; IEA electronic annotation; IMP mutant phenotype; ISO sequence orthology; ISS sequence or structural similarity

Genes annotated directly (4):
- Bcl3 (B cell leukemia/lymphoma 3): acts upstream of or within, IMP PMID:9009202
- Colec11 (collectin sub-family member 11): involved in, ISS; ISO
- Cst9 (cystatin 9): involved in, IDA PMID:23922243; IBA
- F2rl1 (F2R like trypsin receptor 1): involved in, IEA

Further genes annotated to more specific terms (179):
Adm, Ang, Ang2, Ang3, Ang4, Ang5, Ang6, App, B2m, Bpi, Bpifa1, Bpifa5, Camp, Ccl1, Ccl11, Ccl12, Ccl17, Ccl19, Ccl2, Ccl20, Ccl21a, Ccl21b, Ccl21c, Ccl22, Ccl24,
Ccl25, Ccl26, Ccl27a, Ccl28, Ccl3, Ccl4, Ccl5, Ccl6, Ccl7, Ccl8, Ccl9, Ctsg, Cx3cl1, Cxcl10, Cxcl12, Cxcl13, Cxcl14, Cxcl15, Cxcl5, Cxcl9, Dao, Defa-rs10, Defa-rs12, Defa-rs2, Defa1,
Defa10, Defa11, Defa12, Defa13, Defa14, Defa15, Defa16, Defa17, Defa2, Defa20, Defa21, Defa22, Defa23, Defa24, Defa25, Defa26, Defa27, Defa28, Defa29, Defa3, Defa30, Defa31, Defa34, Defa35, Defa4,
Defa40, Defa41, Defa5, Defa7, Defa8, Defa9, Defb1, Defb21, Defb22, Dmbt1, Elane, F2, Fam3a, Fam3d, Fau, Fga, Fgb, Galp, Gapdh, Gapdhrt, Gapdhrt2, Gm5849, H2bc12, H2bc14, H2bc18,
H2bc21, H2bc22, H2bc26, H2bc27, H2bc3, H2bc9, Hamp, Hamp2, Hmgn2, Hrg, Igha, Ighe, Ighg, Ighg1, Ighg2a, Ighg2b, Ighg2c, Ighg3, Ighm, Il36rn, Inhca, Jchain, Klk5, Klk7, Kng1,
Kng2, Krt6a, Leap2, Lgals3, Lgals4, Lgals6, Lpo, Ltf, Mmp7, Nppb, Npy, Nts, Pf4, Pglyrp1, Pglyrp3, Pglyrp4, Pla2g1b, Pla2g6, Pomc, Ppbp, Rarres2, Reg1, Reg2, Reg3a, Reg3b,
Reg3g, Rnase4, Rnase6, Romo1, Rpl30, Rpl39, Rps19, S100a9, Slpi, Spag11a, Spon2, Sprr2a1, Tac1, Trf, Tslp, Vip, Wap, Wfdc11, Wfdc12, Wfdc13, Wfdc15a, Wfdc15b, Wfdc16, Wfdc18, Wfdc2,
Wfdc21, Wfdc3, Wfdc9, Xcl1

GO term: antimicrobial humoral response
An immune response against microbes mediated through a body fluid. Examples of this process are seen in the antimicrobial humoral response of Drosophila melanogaster and Mus musculus.
Identifier: GO:0019730
Parent terms: is a humoral immune response; is a defense response to symbiont
Child terms with annotated genes: antibacterial humoral response (107); antifungal humoral response (16); antimicrobial humoral immune response mediated by antimicrobial peptide (142)
